Phenotype: aqueous negative chemotaxis variant
Species: Caenorhabditis elegans
Database: WormBase phenotype annotations
Description: Animals exhibit variations through directed movement, in response to repellant water soluble chemicals, compared to control.
Identifier: WBPhenotype:0001450
Parent terms: is a negative chemotaxis variant; is a aqueous chemosensory response variant
Child terms with annotated genes: aqueous negative chemotaxis defective (4); bitter tastant response variant (12)

Genes whose perturbation gives this phenotype (4):
- ocr-2 (Ion transport domain-containing protein): (allele) WBPaper00035961
- grk-2 (G protein-coupled receptor kinase 2): (allele) WBPaper00035961
- W02B3.8 (ncRNA): (allele) WBPaper00035961
- osm-9 (Ion transport domain-containing protein): (allele) WBPaper00035961

Further genes annotated to more specific terms (10):
heri-1 gcy-33 gcy-34 gpb-1 egl-4 odr-1 rgs-3 rgs-2 gcy-27 nhr-27
